Organism: Homo sapiens
Source: Harmonizome dataset DISEASES Text-mining Gene-Disease Association Evidence Scores
Set type: disease
Association: gene-disease associations from automated text-mining of biomedical literature
Measurement: association by text-mining

Genes (84):
- COCH (cochlin)
- AQP6 (aquaporin 6)
- AQP2 (aquaporin 2)
- UBIAD1 (UbiA prenyltransferase domain containing 1)
- KCNJ14 (potassium inwardly rectifying channel subfamily J member 14)
- OCM2 (oncomodulin 2)
- HSPA4 (heat shock protein family A (Hsp70) member 4)
- AQP7 (aquaporin 7)
- OCM (oncomodulin)
- TLR10 (toll like receptor 10)
- SGSM3 (small G protein signaling modulator 3)
- KCNJ9 (potassium inwardly rectifying channel subfamily J member 9)
- KCNJ4 (potassium inwardly rectifying channel subfamily J member 4)
- TOMM20 (translocase of outer mitochondrial membrane 20)
- KCNJ16 (potassium inwardly rectifying channel subfamily J member 16)
- PHEX (phosphate regulating endopeptidase X-linked)
- AVP (arginine vasopressin)
- SCNN1A (sodium channel epithelial 1 subunit alpha)
- UNK (unk zinc finger)
- FBXO2 (F-box protein 2)
- BTG3 (BTG anti-proliferation factor 3)
- AQP5 (aquaporin 5)
- PDE8B (phosphodiesterase 8B)
- KCNE3 (potassium voltage-gated channel subfamily E regulatory subunit 3)
- BIN2 (bridging integrator 2)
- SLC43A2 (solute carrier family 43 member 2)
- NCS1 (neuronal calcium sensor 1)
- PDZK1IP1 (PDZK1 interacting protein 1)
- PTGFR (prostaglandin F receptor)
- AMER1 (APC membrane recruitment protein 1)
- KCNQ4 (potassium voltage-gated channel subfamily Q member 4)
- PATE1 (prostate and testis expressed 1)
- ACRV1 (acrosomal vesicle protein 1)
- TNIP1 (TNFAIP3 interacting protein 1)
- AQP4 (aquaporin 4)
- SP3 (Sp3 transcription factor)
- DNAH8 (dynein axonemal heavy chain 8)
- OMG (oligodendrocyte myelin glycoprotein)
- NEDD4L (NEDD4 like E3 ubiquitin protein ligase)
- HSPA1B (heat shock protein family A (Hsp70) member 1B)
- KCNJ5 (potassium inwardly rectifying channel subfamily J member 5)
- KCNJ8 (potassium inwardly rectifying channel subfamily J member 8)
- KCNJ10 (potassium inwardly rectifying channel subfamily J member 10)
- P2RY2 (purinergic receptor P2Y2)
- TLR8 (toll like receptor 8)
- KCNA1 (potassium voltage-gated channel subfamily A member 1)
- KCNJ2 (potassium inwardly rectifying channel subfamily J member 2)
- NID1 (nidogen 1)
- CRLF1 (cytokine receptor like factor 1)
- IFT122 (intraflagellar transport 122)
- NCOA1 (nuclear receptor coactivator 1)
- NFKB1 (nuclear factor kappa B subunit 1)
- EFS (embryonal Fyn-associated substrate)
- IRF7 (interferon regulatory factor 7)
- AQP3 (aquaporin 3 (Gill blood group))
- PNOC (prepronociceptin)
- SLC1A3 (solute carrier family 1 member 3)
- A1BG (alpha-1-B glycoprotein)
- HSPA1A (heat shock protein family A (Hsp70) member 1A)
- SGK1 (serum/glucocorticoid regulated kinase 1)
- AQP1 (aquaporin 1 (Colton blood group))
- TNFAIP3 (TNF alpha induced protein 3)
- HAND1 (heart and neural crest derivatives expressed 1)
- ATP12A (ATPase H+/K+ transporting non-gastric alpha2 subunit)
- ATP4A (ATPase H+/K+ transporting subunit alpha)
- HLA-DPB1 (major histocompatibility complex, class II, DP beta 1)
- ASPSCR1 (ASPSCR1 tether for SLC2A4, UBX domain containing)
- CASP7 (caspase 7)
- IARS1 (isoleucyl-tRNA synthetase 1)
- PRDX5 (peroxiredoxin 5)
- HLA-DRB4 (major histocompatibility complex, class II, DR beta 4)
- HSD11B1 (hydroxysteroid 11-beta dehydrogenase 1)
- HLA-DRB5 (major histocompatibility complex, class II, DR beta 5)
- CCL20 (C-C motif chemokine ligand 20)
- CACNA1A (calcium voltage-gated channel subunit alpha1 A)
- TSPO (translocator protein)
- C4A (complement C4A (Chido/Rodgers blood group))
- HSD11B2 (hydroxysteroid 11-beta dehydrogenase 2)
- OAT (ornithine aminotransferase)
- HLA-DQB3 (major histocompatibility complex, class II, DQ beta 3)
- MPZ (myelin protein zero)
- REN (renin)
- PTPN22 (protein tyrosine phosphatase non-receptor type 22)
- KMT2A (lysine methyltransferase 2A)

Gene set: meniere's disease
A vestibular disease characterized by vertigo, low-pitched tinnitus and hearing loss. (Human Disease Ontology, DOID_9849)
